# Kupffer cell, Bone

Organism: Mus musculus
Source: CellMarker 2.0
Tissue: Bone
Condition: normal

Marker genes (1):
- Spic (Spi-C transcription factor (Spi-1/PU.1 related)): experiment (PMID 31907410)

Cell Ontology: CL:0000091
Papers: Erythromyeloid progenitors give rise to a population of osteoclasts that contribute to bone homeostasis and repair. Nature cell biology 2020 (PMID 31907410)
